Organism: Saccharomyces cerevisiae S288C
Source: Saccharomyces Genome Database phenotype annotations

Genes whose perturbation gives this phenotype (1):
- PTC1 (type 2C protein phosphatase PTC1): null, classical genetics, increased appearance of multibudded cells resulting from a defect in cell separation after treatment PMID:37042757

Phenotype: cytokinesis: decreased (Congo Red)
Parent terms: is a cytokinesis: decreased
